GO term: photoperiodism
Species: Rattus norvegicus
Database: Gene Ontology annotations
Description: Any process that results in a change in state or activity of an organism (in terms of movement, secretion, enzyme production, gene expression, etc.) as a result of detection of, or exposure to, a period of light or dark of a given length, measured relative to a particular duration known as the 'critical day length'. The critical day length varies between species.
Identifier: GO:0009648
Synonyms: response to day length; response to night length; response to photoperiod
Parent terms: is a response to light stimulus
Child terms with annotated genes: entrainment of circadian clock by photoperiod (26); long-day photoperiodism (1); short-day photoperiodism (1)
Aspect: biological process
Evidence codes: IBA biological aspect of ancestor; IDA direct assay; IEP expression pattern

Genes annotated directly (5):
- Aanat (aralkylamine N-acetyltransferase): involved in, IDA PMID:12358739; IBA
- Drd4 (dopamine receptor D4): involved in, IEP PMID:18321474
- Fosl2 (FOS like 2, AP-1 transcription factor subunit): involved in, IEP PMID:16962714
- Nmu (neuromedin U): involved in, IEP PMID:17726140
- Nr1d1 (nuclear receptor subfamily 1, group D, member 1): involved in, IEP PMID:21076970

Further genes annotated to more specific terms (27):
Agrp, Atoh7, Bhlhe40, Crtc1, Cry1, Cry2, Fbxl21, Fbxl3, Id2, Mta1, Npy, Nr2f6, Opn4, Opn5, Pde6b, Per1, Per2, Per3, Pml, Ppp1ca, Ppp1cb, Ppp1cc, Rbm4, Rbm4b, Sik1,
Tp53, Usp2
